# Human alphaherpesvirus 1 envelope glycoprotein C (gene: UL44)

Organism: Homo sapiens
Source: Enrichr library Virus-Host PPI P-HIPSTer 2020
Set type: human proteins that interact, or are predicted to interact, with a virus or viral protein
Resource: http://phipster.org/

Genes (164):
HLA-DQB1, PDCD1LG2, CADM3, EP300, HLA-F, CLTC, YWHAZ, MEFV, HLA-DRB4, FCER1A, HLA-DPA1, GSK3B, TRGC1, VSTM5, TRIM49, HFE, PALLD, MSN, IL18BP, PILRA, MPZL2, ULBP2, CRTAM, ARHGEF4, FCGR1BP,
HLA-DRB5, HDAC1, DIAPH1, RFPL1, NPM1, MXRA8, JAM2, HLA-E, BTN3A2, YWHAB, UBD, ELAVL1, BTNL9, VARS1, CEACAM16, CD1A, YWHAQ, TRA, CD1B, STAT1, SIRPD, TRDC, MICA, VSTM4, TRBC2,
CUL3, CD4, VSTM2B, FCGR2A, VTCN1, ATP1B1, HLA-DOB, HLA-DRB1, YWHAE, HLA-G, HLA-DQB2, ALPK3, PSG8, PSG4, SRPK2, FASLG, CADM2, TIGIT, HLA-DOA, CUL1, SIRT1, YWHAG, MPZ, SIRPB1, TRGV3,
SLAMF6, FN1, HLA-DQA2, B2M, TREM2, ITGB1, TRBC1, EGFR, HLA-DRB3, HEPACAM, CEACAM4, LILRB1, IGSF8, HLA-A, GPA33, CD200R1L, PFAS, PSG5, EZR, ATM, FLNA, FCGR2B, TRIM21, MR1, PSG11,
FMNL1, ARRB2, MPZL3, SIGLEC15, KIR3DS1, NECTIN3, HSPA5, SCN2B, HLA-DPB1, STAT3, LILRB2, ESR1, HLA-B, ICOS, LRRC24, HSP90AA1, BRCA1, GRB2, CEACAM19, HLA-DMA, PSMD4, CD1C, CDK2, ULBP1, HLA-DQA1,
YWHAH, BTNL10P, CD7, SFN, CSNK2A1, SQSTM1, TTN, SUMO2, TRGC2, ITGA4, RAET1L, CD200R1, SMAD3, APP, TRB, RAD23B, ADGRA2, TP53, BAG3, MYBPHL, HLA-H, CD1D, UBC, NECTIN1, TRIB3,
ALPK2, FCGRT, CD8A, HLA-DRA, VCAM1, A8MT79, HLA-DMB, AZGP1, HLA-C, A6NCD1, VSIG1, FCGR3A, PSG2, SRC
